# TRAPPC3L

Organism: Homo sapiens
Source: Harmonizome dataset Pathway Commons Protein-Protein Interactions
Set type: interacting protein
Association: protein-protein associations from low-throughput or high-throughput protein-protein interaction data
Measurement: association by data aggregation

trafficking protein particle complex 3-like.  (NCBI Entrez Gene Database, 100128327)

Genes (12):
- TRAPPC1 (trafficking protein particle complex subunit 1)
- TRAPPC10 (trafficking protein particle complex subunit 10)
- TRAPPC11 (trafficking protein particle complex subunit 11)
- TRAPPC12 (trafficking protein particle complex subunit 12)
- TRAPPC2 (trafficking protein particle complex subunit 2)
- TRAPPC2L (trafficking protein particle complex subunit 2L)
- TRAPPC4 (trafficking protein particle complex subunit 4)
- TRAPPC5 (trafficking protein particle complex subunit 5)
- TRAPPC6A (trafficking protein particle complex subunit 6A)
- TRAPPC6B (trafficking protein particle complex subunit 6B)
- TRAPPC8 (trafficking protein particle complex subunit 8)
- TRAPPC9 (trafficking protein particle complex subunit 9)

Link: http://www.ncbi.nlm.nih.gov/gene/100128327
